# lipid binding

Organism: Rattus norvegicus
Source: Gene Ontology annotations
Aspect: molecular function
Further genes annotated only to more specific terms: 632
Evidence codes: EXP inferred from experiment; IBA biological aspect of ancestor; IDA direct assay; IEA electronic annotation; IMP mutant phenotype; ISO sequence orthology; ISS sequence or structural similarity; TAS traceable author statement

Binding to a lipid.

Genes annotated directly (26):
- Acbd6 (acyl-CoA binding domain containing 6): enables, ISS; IEA; ISO
- Apoh (apolipoprotein H): enables, IDA PMID:15581857; ISO
- Bad (BCL2-associated agonist of cell death): enables, ISS; ISO
- Bax (BCL2 associated X, apoptosis regulator): enables, ISS; ISO
- Bin3 (bridging integrator 3): contributes to, IBA
- Bpi (bactericidal/permeability-increasing protein): enables, TAS PMID:11445707; TAS PMID:15009116; IEA
- C3 (complement C3): enables, IDA PMID:11305612
- Coq9 (coenzyme Q9): enables, IEA; ISS; IBA; ISO
- Crabp2 (cellular retinoic acid binding protein 2): enables, TAS PMID:7750498; IEA
- Faah (fatty acid amide hydrolase): enables, IDA PMID:12734197
- Fer (FER tyrosine kinase): enables, ISS; IEA; ISO
- Fis1 (fission, mitochondrial 1): enables, IBA; ISO
- Hmgb2 (high mobility group box 2): enables, IDA PMID:11279268
- Hmgb2l1 (high mobility group box 2-like 1): enables, IDA PMID:11279268
- Hmgb2l2 (high mobility group box 2 like 2): enables, IDA PMID:11279268
- Iapp (islet amyloid polypeptide): enables, EXP PMID:19456151; ISO
- Lipc (lipase C, hepatic type): enables, IDA PMID:1865764
- Pcyt1a (phosphate cytidylyltransferase 1A, choline): enables, EXP (has input ChEBI:60479; has input ChEBI:17517; has input ChEBI:61995; has input ChEBI:16196) PMID:14529288; IMP PMID:2166941
- Pebp1 (phosphatidylethanolamine binding protein 1): enables, TAS PMID:9508097
- Ppara (peroxisome proliferator activated receptor alpha): enables, ISS; IEA; ISO
- Scarb1 (scavenger receptor class B, member 1): enables, IBA
- Sh3gl2 (SH3 domain containing GRB2 like 2, endophilin A1): enables, IDA PMID:11604418
- Sphk1 (sphingosine kinase 1): enables, ISS; ISO
- Unc119 (unc-119 lipid binding chaperone): enables, ISS; IBA; IEA; ISO
- Unc119b (unc-119 lipid binding chaperone B): enables, IBA; IEA; ISO
- Vamp2 (vesicle-associated membrane protein 2): enables, EXP PMID:19918058

Genes annotated directly: enables, IEA (72):
- AABR07048992.1
- Acot11 (acyl-CoA thioesterase 11)
- Acot12 (acyl-CoA thioesterase 12)
- Apoc3 (apolipoprotein C3)
- Apod (apolipoprotein D)
- Apol11a (apolipoprotein L11a)
- Apol3l1 (apolipoprotein L3 like 1)
- Apol9a (apolipoprotein L9a)
- Bpifa1 (BPI fold containing family A, member 1)
- Bpifa2 (BPI fold containing family A, member 2)
- Bpifa2f (BPI fold containing family A, member 2F)
- Bpifa3 (BPI fold containing family A, member 3)
- Bpifa5 (BPI fold containing family A, member 5)
- Bpifa6 (BPI fold containing family A, member 6)
- Bpifb1 (BPI fold containing family B, member 1)
- Bpifb2 (BPI fold containing family B, member 2)
- Bpifb3 (BPI fold containing family B, member 3)
- Bpifb4 (BPI fold containing family B, member 4)
- Bpifb5 (BPI fold containing family B, member 5)
- Bpifb6 (BPI fold containing family B, member 6)
- Bpifc (BPI fold containing family C)
- Cert1 (ceramide transporter 1)
- Crabp1 (cellular retinoic acid binding protein 1)
- Dlc1 (DLC1 Rho GTPase activating protein)
- Esyt1 (extended synaptotagmin 1)
- Esyt2 (extended synaptotagmin 2)
- Esyt3 (extended synaptotagmin 3)
- Fabp12 (fatty acid binding protein 12)
- Fabp2 (fatty acid binding protein 2)
- Fabp3 (fatty acid binding protein 3)
- Fabp4 (fatty acid binding protein 4)
- Fabp5 (fatty acid binding protein 5)
- Fabp6 (fatty acid binding protein 6)
- Fabp7 (fatty acid binding protein 7)
- Fabp9 (fatty acid binding protein 9)
- Fyb1 (FYN binding protein 1)
- Haus8l2 (HAUS augmin-like complex, subunit 8 like 2)
- Hspa8 (heat shock protein family A (Hsp70) member 8)
- Lbp (lipopolysaccharide binding protein)
- LOC108348948 (uncharacterized LOC108348948)
- LOC120093819 (apolipoprotein L3-like)
- Mttp (microsomal triglyceride transfer protein)
- Osbp (oxysterol binding protein)
- Osbp2 (oxysterol binding protein 2)
- Osbpl10 (oxysterol binding protein-like 10)
- Osbpl11 (oxysterol binding protein-like 11)
- Osbpl1a (oxysterol binding protein-like 1A)
- Osbpl2 (oxysterol binding protein-like 2)
- Osbpl3 (oxysterol binding protein-like 3)
- Osbpl5 (oxysterol binding protein-like 5)
- Osbpl6 (oxysterol binding protein-like 6)
- Osbpl7 (oxysterol binding protein-like 7)
- Osbpl8 (oxysterol binding protein-like 8)
- Osbpl9 (oxysterol binding protein-like 9)
- Pctp (phosphatidylcholine transfer protein)
- Pdzd8 (PDZ domain containing 8)
- Pltp (phospholipid transfer protein)
- Pmp2 (peripheral myelin protein 2)
- Rbp1 (retinol binding protein 1)
- Rbp7 (retinol binding protein 7)
- Star (steroidogenic acute regulatory protein)
- Stard10 (StAR-related lipid transfer domain containing 10)
- Stard13 (StAR-related lipid transfer domain containing 13)
- Stard3 (StAR-related lipid transfer domain containing 3)
- Stard3nl (STARD3 N-terminal like)
- Stard4 (StAR-related lipid transfer domain containing 4)
- Stard5 (StAR-related lipid transfer domain containing 5)
- Stard6 (StAR-related lipid transfer domain containing 6)
- Stard7 (StAR-related lipid transfer domain containing 7)
- Stard8 (StAR-related lipid transfer domain containing 8)
- Stard9 (StAR-related lipid transfer domain containing 9)
- Trem2 (triggering receptor expressed on myeloid cells 2)

Genes annotated directly: enables, IEA; IBA (6):
Tex2 Apol7a Apol9a-Apol7a Apold1 Apol2 Apol7bl1

Genes annotated directly: enables, ISO (38):
Anxa1, Anxa6, Apoc2, Bin1, Blnk, Casp4, Cd36, Cd36l1, Cd4, Cd55, Clns1a, Cplx1, Defb13, Dgka, Dgkb, Dgkg, Fermt3, Ghr, Hck, Inpp4b, LOC134486712, Ltc4s, Mbp, Mvb12a, Mvb12b,
Pacsin2, Pex3, Pitpna, Plaat3, Ppard, Prkca, Rtn4, Snap25, Snca, Sprr2a, Tardbp, Twnk, Ybx2

Genes annotated directly: enables, IEA; ISO (14):
Apoa1, Spart, Syt1, Rbp2, Apoe, Fabp1, Adora2a, Apoa5, Apoa2, Pacsin3, Gltp, Snf8, Apoa4, Prlr

Shown not to apply (1):
- S100a10 (S100 calcium binding protein A10): enables, ISO

Identifier: GO:0008289
Parent terms: is a binding
Child terms with annotated genes: lipopolysaccharide binding (55); steroid binding (100); fatty acid binding (56); phospholipid binding (420); triglyceride binding (5); isoprenoid binding (37); diacylglycerol binding (39); lipid antigen binding (2); sphingolipid binding (30); glycolipid binding (29); lipopeptide binding (6); fatty acid derivative binding (25)
